retinitis pigmentosa 87 with choroidal involvement
Homo sapiens, GenCC gene-disease validity submissions

Identifier: MONDO:0032873

Genes (1):
- RPE65 (retinoid isomerohydrolase RPE65): limited (autosomal dominant, Ambry Genetics); definitive (autosomal dominant, Natera)
